Organism: Homo sapiens
Source: Human Phenotype Ontology gene annotations

Genes with this phenotype in their diseases (5):
- DICER1 (dicer 1, ribonuclease III): Familial multinodular goiter (ORPHA:276399, frequent)
- GeneID:105259599: Silver-Russell Syndrome 1 (OMIM:180860)
- IGF2 (insulin like growth factor 2): Silver-Russell Syndrome 1 (OMIM:180860)
- KEAP1 (kelch like ECH associated protein 1): Familial multinodular goiter (ORPHA:276399, frequent)
- STS (steroid sulfatase): Syndromic recessive X-linked ichthyosis (ORPHA:281090, occasional)

Phenotype: Testicular seminoma
The presence of a seminoma, an undifferentiated germ cell tumor of the testis.
Identifier: HP:0100617
Parent terms: is a Testicular neoplasm; is a Germinoma
